# atorvastatin

Organism: Homo sapiens
Source: DSigDB
Evidence: PubChem bioassay activity

Targets (2):
- AR (androgen receptor): Ratio Potency (uM) 10.644 uM
- CYP19A1 (cytochrome P450 family 19 subfamily A member 1)
